Organism: Canis lupus familiaris
Source: Gene Ontology annotations
Aspect: biological process
Evidence codes: IEA electronic annotation

Genes annotated directly (2):
- UGCG (UDP-glucose ceramide glucosyltransferase): involved in, IEA
- FABP2 (fatty acid binding protein 2): involved in, IEA

Further genes annotated to more specific terms (4):
CD36, LIMA1, NPC1, NPC1L1

GO term: intestinal lipid absorption
A process in which lipids are taken up from the contents of the intestine.
Identifier: GO:0098856
Parent terms: is a intestinal absorption
Child terms with annotated genes: intestinal cholesterol absorption (4)
